PMC6917500-elife-47110-supp1.xlsx-Table I-Table I Differential Gene Expression Of G0 G1-phase Invasion Cells And The Cells Treated With DMSO SKI-73 And SKI-73N SKI
Homo sapiens, Enrichr library Rummagene transcription factors

Study: PMC6917500
Set type: gene sets mined from supplementary tables of open-access papers
Resource: https://rummagene.com/

Genes (319):
ABCC3, ABCE1, ACTN1, ACTN4, ADI1, ANKRD1, ANP32B, ANP32E, ANXA2, ANXA2P2, AP1M2, AP2S1, ARHGAP29, ARHGDIA, ARL6IP1, ARPC2, ATP5MC1, AURKAIP1, AXL, BAG1, BANF1, BIRC5, BOLA3, BTG1, C1QBP,
CACYBP, CALM1, CALM2, CAVIN1, CAVIN3, CCDC85B, CCN1, CCN2, CCND1, CCT5, CCT6A, CDC42EP3, CDKN3, CENPF, CENPM, CENPN, CENPW, CFL1, CHCHD2, CHCHD2P9, CKS1B, CLIC3, CLTB, CMSS1, COA4,
COTL1, COX8A, CPD, CPE, CSE1L, CSF1, CTNNAL1, CTSA, CTSD, CYC1, CYCS, CYP1B1, DAZAP1, DCUN1D5, DDIT4, DDX21, DEK, DKK1, DNAJB6, DNMT1, DRAP1, DTYMK, DUT, DYNC2I2, EBNA1BP2,
EDIL3, EEF1A1, EEF1A1P5, EEF1E1, EI24, EIF1AX, EIF1AY, EIF2S2, EIF3E, EIF4EBP1, EIF4G1, EIF4G2, EIF5A, EIF5AL1, EIF6, ENY2, ERH, F3, FDPS, FN1, FOSL1, FST, FTH1, FTL, G0S2,
GADD45GIP1, GLRX5, GNL3, GPATCH4, GTF2A2, H2AZ1, H2AZ2, HBEGF, HDGF, HMGA1, HMGB1, HMGB3, HMGN1, HMGN2, HNRNPA2B1, HNRNPA3, HNRNPAB, HNRNPD, HNRNPH3, HNRNPK, HNRNPM, HNRNPR, HPCAL1, HRAS, HSP90AA1,
HSP90AA4P, HSP90AB1, HSP90AB3P, HSPD1, HSPE1, ID3, IFIT1, IFIT1B, IFIT2, IFIT3, IFITM2, IFITM3, IFRD2, IGBP1, IGBP1C, IGFBP4, IGFBP6, ISG15, ITGAE, ITGB1BP1, JPT1, JUNB, KRT18, KRT8, LMNA,
LMNB2, LRRC59, LSM10, LSM3, LSM4, LSM5, LSM7, LY6E, LYAR, MACROH2A1, MCFD2, MRPL11, MRPL13, MRPL14, MRPL36, MRPL51, MRPL52, MRPS6, MT1X, MT2A, MTCH2, MTDH, NDUFS6, NFKBIA, NHP2,
NME1, NNMT, NOP16, NPM3, NT5E, NUCKS1, NUCLEOLIN, NUPR1, ODC1, OGFRL1, PA2G4, PAWR, PCLAF, PDAP1, PDCD5, PFDN2, PFN1, PGAM1, PGAM4, PHB1, PHF19, PHLDA2, PLAAT3, PNRC1, POLD2,
POLR2F, POMP, PPM1G, PPME1, PPP1R14B, PRDX1, PRELID1, PSAP, PSMA3, PSMA4, PSMA5, PSMA7, PSMB1, PSMB2, PSMB3, PSMB6, PSMB7, PSMC5, PSMD11, PSMD2, PSMD8, PSME2, PTGES3, PTMA, PTTG1,
PTTG2, PTTG3P, RAC1, RAN, RANBP1, RARRES2, RHEB, RPA3, RPL22L1, RPL39L, RPL7L1, RPS19BP1, RPS26, RPS26P11, RPS4X, RPSA, RPSA2, RRBP1, RUVBL2, SAT1, SCD, SEPTIN7, SERBP1, SERPINB1, SERPINE1,
SET, SETSIP, SH3BGRL, SIVA1, SKA2, SLC25A5, SLC5A3, SLIRP, SMS, SNRPA1, SNRPB, SNRPC, SNRPD1, SNRPE, SNRPF, SNRPG, SNRPGP15, SOX4, SRM, SRSF7, SRSF9, SSBP1, SSRP1, STMN1, STOML2,
SUB1, SURF4, TAF9, TARS1, TGM2, TIMCC, TIMM13, TIMP1, TIMP3, TK1, TKT, TMEM141, TMEM14B, TMEM14C, TMEM14DP, TMEM14EP, TNFRSF12A, TNFSF10, TOMM40, TPD52L1, TPM3, TPM4, TROAP, TUBA1B, TUBA1C,
TUBB4B, TUBB6, TXNIP, TYMS, UBB, UBC, UBE2D2, UBE2N, UBE2NL, UBE2S, UCP2, UQCC2, UQCRFS1, UQCRFS1P1, WDR1, YBX1, YWHAB, YWHAZ, ZNF706
